Disease: lysinuric protein intolerance
Species: Homo sapiens
Database: Rat Genome Database disease ontology annotations
Description: An amino acid metabolic disorder characterized by the body's inability to effectively break down lysine, arginine and ornithine and by renal hyperdiaminoaciduria, especially lysinuria, and by impaired formation of urea with hyperammonemia after protein ingestion. It has material basis in homozygous or compound heterozygous mutation in the amino acid transporter gene SLC7A7 on chromosome 14q11.
Identifier: DOID:0060439
Synonyms: dibasic amino aciduria II; Hyperdibasic Aminoaciduria; LPI; LPI - Lysinuric Protein Intolerance; SLC7A7-related condition
Parent terms: is a amino acid metabolic disorder
Evidence codes: EXP inferred from experiment; IAGP association of genotype and phenotype; ISS sequence or structural similarity

Genes annotated directly (1):
- SLC7A7 (solute carrier family 7 member 7): EXP from CTD; IAGP from ClinVar; IAGP from OMIM; 15 more
